Organism: Homo sapiens
Source: miEAA, GO Annotations indirect mature

microRNAs (66):
- hsa-miR-1-3p
- hsa-miR-106b-5p
- hsa-miR-1180-3p
- hsa-miR-1226-3p
- hsa-miR-132-3p
- hsa-miR-142-3p
- hsa-miR-142-5p
- hsa-miR-146a-5p
- hsa-miR-146b-3p
- hsa-miR-146b-5p
- hsa-miR-17-5p
- hsa-miR-192-5p
- hsa-miR-193b-3p
- hsa-miR-21-5p
- hsa-miR-215-5p
- hsa-miR-218-5p
- hsa-miR-22-3p
- hsa-miR-222-3p
- hsa-miR-24-3p
- hsa-miR-3163
- hsa-miR-32-5p
- hsa-miR-328-3p
- hsa-miR-330-5p
- hsa-miR-335-5p
- hsa-miR-340-5p
- hsa-miR-34a-5p
- hsa-miR-423-3p
- hsa-miR-4795-3p
- hsa-miR-548a-5p
- hsa-miR-548ab
- hsa-miR-548ad-5p
- hsa-miR-548ae-5p
- hsa-miR-548ak
- hsa-miR-548am-5p
- hsa-miR-548ap-5p
- hsa-miR-548aq-5p
- hsa-miR-548ar-5p
- hsa-miR-548as-5p
- hsa-miR-548au-5p
- hsa-miR-548av-5p
- hsa-miR-548ay-5p
- hsa-miR-548b-5p
- hsa-miR-548bb-5p
- hsa-miR-548c-3p
- hsa-miR-548c-5p
- hsa-miR-548d-5p
- hsa-miR-548h-5p
- hsa-miR-548i
- hsa-miR-548j-5p
- hsa-miR-548k
- hsa-miR-548l
- hsa-miR-548o-5p
- hsa-miR-548w
- hsa-miR-548y
- hsa-miR-559
- hsa-miR-5590-3p
- hsa-miR-595
- hsa-miR-636
- hsa-miR-648
- hsa-miR-6800-5p
- hsa-miR-744-5p
- hsa-miR-8054
- hsa-miR-92a-3p
- hsa-miR-92b-3p
- hsa-miR-93-3p
- hsa-miR-98-5p

microRNA set: toll-like receptor 2 signaling pathway (GO:0034134)
